acetylserotonin O-methyltransferase activity
Rattus norvegicus, Gene Ontology annotations

Catalysis of the reaction: S-adenosyl-L-methionine + N-acetylserotonin = S-adenosyl-L-homocysteine + melatonin. Melatonin is also known as N-acetyl-5-methoxytryptamine.

Identifier: GO:0017096
Parent terms: is a O-methyltransferase activity; is a S-adenosylmethionine-dependent methyltransferase activity
Aspect: molecular function
Evidence codes: IBA biological aspect of ancestor; IDA direct assay; IEA electronic annotation; ISO sequence orthology

Genes annotated directly (1):
- Asmt (acetylserotonin O-methyltransferase): enables, IDA PMID:12198599; IDA PMID:8930356; IEA; IBA; 1 more
